spermatid
Mus musculus, Alliance of Genome Resources curated wild-type expression

Identifier: EMAPA:31486
Parent terms: is a germ cell of testis; part of seminiferous tubule
Child terms with annotated genes: round spermatid (10); elongated spermatid (6)
Aspect: anatomical structure

Genes expressed here (185):
- Mthfr: (TS28, immunohistochemistry) PMID:24048573
- Cfap161: (TS28, immunohistochemistry) PMID:34172766
- Kncn: (TS28, immunohistochemistry) PMID:15855039
- Pou2f2: (TS28, RNA in situ) PMID:1550677
- Adad2: (TS28, immunohistochemistry) PMID:32665638
- Zfy2: (TS28, northern) PMID:1968414; (TS28, RT-PCR) PMID:1968414
- Limk1 (LIM domain kinase 1): (TS28, immunohistochemistry) PMID:16399995
- Stk10: (TS28, RNA in situ) PMID:8956278
- Ica1: (TS28, immunohistochemistry) PMID:8603775
- Gcna: (TS28, immunohistochemistry) PMID:8200475
- Fzd9: (TS28, northern) PMID:10198163
- Kiz: (TS28, immunohistochemistry) PMID:18423593; (TS28, RNA in situ) PMID:18423593
- Pspc1: (TS28, immunohistochemistry) PMID:31299635
- Ddx4: (TS28, RNA in situ) PMID:7991615; (TS28, immunohistochemistry) PMID:10781947; 1 more
- Ciz1: (TS28, immunohistochemistry) PMID:22366453
- Crem: (TS28, immunohistochemistry) PMID:11034339
- Nr6a1: (TS28, immunohistochemistry) PMID:12493724; (TS28, knock-in reporter) PMID:19164181
- Atf7ip2: (TS28, RNA in situ) PMID:16850184
- Pafah1b1: (TS28, immunohistochemistry) PMID:13129914
- Ipo5: (TS28, immunohistochemistry) PMID:17654710
- Htt: (TS28, RNA in situ) PMID:8528205
- Polk: (TS28, RNA in situ) PMID:12509270; (TS28, immunohistochemistry) PMID:12509270; 1 more
- Tsks: (TS28, immunohistochemistry) PMID:9412477
- Ccm2: (TS28, immunohistochemistry) PMID:26386873
- Spi1: (TS28, RT-PCR) PMID:17913791
- Zfp296: (TS28, RNA in situ) PMID:11063263
- Gtf2ird1: (TS28, knock-in reporter) PMID:17239664
- Celf1 (CUGBP, Elav-like family member 1): (TS28, immunohistochemistry) PMID:17130239; (TS28, knock-in reporter) PMID:17130239
- Trim60: (TS28, immunohistochemistry) PMID:21909995
- Sirt1: (TS28, immunohistochemistry) PMID:17197703
- Eppin (epididymal peptidase inhibitor): (TS28, immunohistochemistry) PMID:12909348
- Limk2: (TS28, immunohistochemistry) PMID:16399995
- Egfl7: (TS28, RNA in situ) PMID:18556249; (TS28, immunohistochemistry) PMID:18556249
- Pam16: (TS28, immunohistochemistry) PMID:12704206
- Ttc8 (tetratricopeptide repeat domain 8): (TS28, immunohistochemistry) PMID:14520415
- Socs7: (TS28, RNA in situ) PMID:15494444
- Gli3: (TS28, RNA in situ) PMID:16958114
- Sox5: (TS28, immunohistochemistry) PMID:25101494; (TS28, RT-PCR) PMID:25101494
- Tdrd1: (TS28, immunohistochemistry) PMID:17141210
- Nek4: (TS28, RNA in situ) PMID:10393247
- Ilf2 (interleukin enhancer binding factor 2): (TS28, RNA in situ) PMID:11804788; (TS28, immunohistochemistry) PMID:11804788
- Kcnk4: (TS28, RNA in situ) PMID:20339383
- Cep295nl: (TS28, RNA in situ) PMID:16985004
- Atp8a2: (TS28, RNA in situ) PMID:11015572
- Siah2: (TS28, RNA in situ) PMID:7895278
- Ptpn23: (TS28, RNA in situ) PMID:12051830
- Ptch2: (TS28, RNA in situ) PMID:16958114
- Tdrd6: (TS28, immunohistochemistry) PMID:17141210; (TS28, immunohistochemistry) PMID:19345099
- Faf1: (TS28, immunohistochemistry) PMID:18303090
- Smarca1: (TS28, RNA in situ) PMID:11359880
- Phpt1: (TS28, immunohistochemistry) PMID:19396692
- Dpep3: (TS28, immunohistochemistry) PMID:21724266
- Adcy3: (TS28, immunohistochemistry) PMID:28122017
- Tssk2: (TS28, immunohistochemistry) PMID:9412477
- Adcy10: (TS28, RNA in situ) PMID:10737962
- Kif11: (TS28, knock-in reporter) PMID:18474226
- Spata32: (TS28, immunohistochemistry) PMID:18621766
- Smg1 (SMG1 nonsense mediated mRNA decay associated PI3K related kinase): (TS28, immunohistochemistry) PMID:32665638
- Rbm11: (TS28, RT-PCR) PMID:21984414
- Catsper1au: (TS28, RNA in situ) PMID:29042633; (TS28, RT-PCR) PMID:29042633
- Ccdc89: (TS28, RNA in situ) PMID:14648848
- Tdrd7: (TS28, immunohistochemistry) PMID:17141210
- Cxxc1: (TS28, immunohistochemistry) PMID:32094118
- Il6st: (TS28, immunohistochemistry) PMID:12900446
- Kpna3: (TS28, immunohistochemistry) PMID:17654710
- Pdcd10 (programmed cell death 10): (TS28, immunohistochemistry) PMID:26386873
- Creb3l4: (TS28, RNA in situ) PMID:15938716
- Tssk1 (testis-specific serine kinase 1): (TS28, immunohistochemistry) PMID:9412477
- Cbx1 (chromobox 1): (TS28, immunohistochemistry) PMID:11094092
- Lrrc34: (TS28, RNA in situ) PMID:22844512
- 4931439C15Rik: (TS28, RNA in situ) PMID:24048575
- Gtsf1: (TS28, RNA in situ) PMID:17919994; (TS28, immunohistochemistry) PMID:17919994
- Phf6: (TS28, immunohistochemistry) PMID:17698420
- Sry: (TS28, RNase protection) PMID:9369180
- Fscb (fibrous sheath CABYR binding protein): (TS28, immunohistochemistry) PMID:17855365
- Lsm14a (LSM14A mRNA processing body assembly factor): (TS28, immunohistochemistry) PMID:17189423
- Mael (maelstrom spermatogenic transposon silencer): (TS28, immunohistochemistry) PMID:27149259
- H2ax: (TS28, immunohistochemistry) PMID:31299635; (TS28, immunohistochemistry) PMID:19124014
- Tssk3: (TS28, RT-PCR) PMID:11597141; (TS28, northern) PMID:11597141
- Hey1: (TS28, RNA in situ) PMID:14648848
- Cd59a: (TS28, immunohistochemistry) PMID:11471050
- Fam50b: (TS28, RNA in situ) PMID:10534398
- Dnaaf6rt (dynein axonemal assembly factor 6, retrotransposed): (TS28, knock-in reporter) PMID:24421334; (TS28, immunohistochemistry) PMID:24421334
- Kctd19: (TS28, immunohistochemistry) PMID:33961623
- Stk35os1: (TS28, RNA in situ) PMID:29970477
- Pomt1: (TS28, immunohistochemistry) PMID:17456771
- H2bc22: (TS28, northern) PMID:2707490
- G6pd2: (TS28, RT-PCR) PMID:9169132; (TS28, northern) PMID:9169132
- Gmcl1: (TS28, RNA in situ) PMID:10727854
- Tnp2 (transition protein 2): (TS28, immunohistochemistry) PMID:13129914
- Suv39h2: (TS28, immunohistochemistry) PMID:11094092
- Ros1: (TS28, RNA in situ) PMID:1638975
- Odf2: (TS28, knock-in reporter) PMID:17078042
- Aurkc: (TS28, RNA in situ)
- Zfp40: (TS28, northern) PMID:8432396
- Stk33: (TS28, RNA in situ) PMID:16176263; (TS28, immunohistochemistry) PMID:16176263
- Tcte2: (TS28, northern) PMID:9188755
- Pabpc1: (TS28, immunohistochemistry) PMID:30302808
- Gli1: (TS28, RNA in situ) PMID:16958114
- Btbd18: (TS28, RT-PCR) PMID:28292424
- Kpna2: (TS28, RNA in situ)
- Mast4: (TS28, RNA in situ) PMID:33219327
- Hdac1: (TS28, immunohistochemistry) PMID:33961623
- Pbx4: (TS28, RNA in situ) PMID:11335119
- Pabpc1l: (TS28, immunohistochemistry) PMID:30302808
- Catsper1: (TS28, RT-PCR) PMID:25101494
- Actb: (TS28, northern) PMID:1968414; (TS28, RNA in situ) PMID:29042633
- Catsperg2 (cation channel sperm associated auxiliary subunit gamma 2): (TS28, RNA in situ) PMID:19516020
- Morc2b: (TS28, immunohistochemistry) PMID:29329290
- Trim24: (TS28, immunohistochemistry) PMID:10525195
- Bcl2l10: (TS28, RNA in situ) PMID:9829980
- Gtsf2: (TS28, immunohistochemistry) PMID:26930067
- Ctnnb1: (TS28, immunohistochemistry) PMID:15546883
- Kpnb1: (TS28, immunohistochemistry) PMID:17654710
- Mok: (TS28, RNA in situ)
- Atxn3: (TS28, immunohistochemistry) PMID:15233999
- Nkd1: (TS28, RNA in situ) PMID:15546883
- Usp42 (ubiquitin specific peptidase 42): (TS28, northern) PMID:16904385
- Dmrtc2: (TS28, RNA in situ) PMID:18391541
- Zscan21: (TS28, northern) PMID:8432396; (TS28, RNA in situ) PMID:1284028
- Acvr2a: (TS28, RNA in situ) PMID:7748787
- 1700028K03Rik: (TS28, western) PMID:30949703
- Cby2: (TS28, RNA in situ) PMID:12204287; (TS28, immunohistochemistry) PMID:12204287
- Catsperb (cation channel sperm associated auxiliary subunit beta): (TS28, RNA in situ) PMID:17478420
- Tex101: (TS28, immunohistochemistry) PMID:21724266; (TS28, immunohistochemistry) PMID:15689535; 1 more
- Sycp3 (synaptonemal complex protein 3): (TS28, immunohistochemistry) PMID:38458200
- Tubb4b: (TS28, immunohistochemistry) PMID:10423398
- Hook1: (TS28, immunohistochemistry) PMID:31234534
- Uba1y: (TS28, northern) PMID:8948595
- Wsb2: (TS28, RNA in situ) PMID:17504919
- Gtsf1l: (TS28, immunohistochemistry) PMID:26930067
- Carm1: (TS28, immunohistochemistry) PMID:29659998
- Cfap206: (TS28, immunohistochemistry) PMID:32376681
- Wnt1: (TS28, RNA in situ) PMID:15546883; (TS28, northern) PMID:3594566
- Yy1: (TS28, immunohistochemistry) PMID:27612612
- Klf7: (TS28, RNA in situ) PMID:14729953
- Atp10a: (TS28, RNA in situ) PMID:11015572
- Sufu: (TS28, immunohistochemistry) PMID:16958114; (TS28, RNA in situ) PMID:16958114
- Cadm1: (TS28, immunohistochemistry) PMID:16382161; (TS28, RNA in situ) PMID:16382161
- Slx: (TS28, immunohistochemistry) PMID:17475928
- Uba1: (TS28, northern) PMID:8948595
- Zmiz2: (TS28, immunohistochemistry) PMID:19931425
- Xist: (TS28, RT-PCR) PMID:7999045; (TS28, RNA in situ) PMID:7999045
- Poli: (TS28, RNA in situ) PMID:12509270
- Upf2: (TS28, immunohistochemistry) PMID:27149259
- Ltbp1: (TS28, RNA in situ)
- Abl1: (TS28, northern) PMID:3594566
- Zfy1 (zinc finger protein 1, Y-linked): (TS28, RT-PCR) PMID:1968414; (TS28, northern) PMID:1968414
- Clmn: (TS28, immunohistochemistry) PMID:11386753; (TS28, RNA in situ) PMID:11386753
- Pomt2: (TS28, immunohistochemistry) PMID:18490429
- Piwil1: (TS28, immunohistochemistry) PMID:12062093
- Ncoa4: (TS28, immunohistochemistry) PMID:20354146
- Kctd13: (TS28, immunohistochemistry) PMID:36196997
- Dact1 (dishevelled-binding antagonist of beta-catenin 1): (TS28, knock-in reporter) PMID:24681206
- Foxj1: (TS28, immunohistochemistry) PMID:10423398
- Stk35: (TS28, RNA in situ) PMID:29970477
- 4930434J08Rik: (TS28, RNA in situ) PMID:24048575
- Cep164: (TS28, knock-in reporter) PMID:31990917
- Plvap: (TS28, knock-in reporter) PMID:34686326
- Trp63: (TS28, immunohistochemistry) PMID:15922574
- Clgn: (TS28, immunohistochemistry) PMID:16292313
- Sfpq: (TS28, immunohistochemistry) PMID:31299635
- Foxj2: (TS28, RNA in situ) PMID:11025217
- Pnck (pregnancy upregulated non-ubiquitously expressed CaM kinase): (TS28, RNA in situ) PMID:10673339
- Tug1: (TS28, knock-in reporter) PMID:32894169
- Tubb4a: (TS28, immunohistochemistry) PMID:10423398
- Gm6687: (TS28, RNA in situ) PMID:16847751
- Stat3: (TS28, immunohistochemistry) PMID:15749075
- Kdr: (TS28, knock-in reporter) PMID:20848132
- Sall4: (TS28, immunohistochemistry) PMID:22572102
- Faap20: (TS28, knock-in reporter) PMID:25917546
- Cyp51 (cytochrome P450, family 51): (TS28, immunohistochemistry) PMID:30420384
- Kpna4: (TS28, immunohistochemistry) PMID:17654710
- Ilf3: (TS28, RNA in situ) PMID:11804788
- Nkx1-2: (TS28, RNA in situ) PMID:10681422
- Smo: (TS28, RNA in situ) PMID:16958114
- Tfcp2: (TS28, immunohistochemistry) PMID:27612612
- Ddx25: (TS28, immunohistochemistry) PMID:27149259; (TS28, immunohistochemistry) PMID:32665638
- Adh7: (TS28, RNA in situ) PMID:8892527
- Stk36: (TS28, RNA in situ) PMID:16958114
- Fbxo38: (TS28, RNA in situ) PMID:14729953
- Ndc1 (NDC1 transmembrane nucleoporin): (TS28, immunohistochemistry) PMID:24045954
- Aven: (TS28, RNA in situ) PMID:12971998
- Srsf10: (TS28, immunohistochemistry) PMID:17427975; (TS28, western) PMID:17427975
- Pou5f1: (TS28, RNA in situ) PMID:22447323

Further genes annotated to more specific terms (11):
Aurka, Brd2, Etv5, H1f6, Msi1, Msi2, Odad3, Smad4, Spata6, Spo11, Tex55
